Organism: Homo sapiens
Source: Harmonizome dataset HMDB Metabolites of Enzymes
Set type: metabolite
Association: protein-metabolite associations by manual literature curation
Measurement: association by literature curation

Genes (34):
APOA1 APOA4 APOA5 APOB APOC3 APOE CD36 CEL CES1 CETP CPT1A CPT1B CPT2 DGAT1 DGAT2 LIPA LIPC LIPE LIPF LIPG LPL MGLL MOGAT1 MOGAT2 MOGAT3
MTTP P4HB PLB1 PNLIP PNLIPRP1 PNLIPRP2 PNPLA3 PNPLA4 SLC27A1

Gene list: TG(18:3(9Z,12Z,15Z)/16:1(9Z)/20:4(8Z,11Z,14Z,17Z))
Link: http://www.hmdb.ca/metabolites/HMDB55206
